# EXOSC4

Organism: Homo sapiens
Source: Enrichr library huMAP
Set type: proteins that physically interact with the named protein or belong to its complex
Resource: http://proteincomplexes.org/

Genes (11):
- EXOSC2 (exosome component 2)
- MPHOSPH6 (M-phase phosphoprotein 6)
- DIS3 (DIS3 exosome endoribonuclease and 3'-5' exoribonuclease)
- EXOSC5 (exosome component 5)
- DIS3L (DIS3 like exosome 3'-5' exoribonuclease)
- EXOSC6 (exosome component 6)
- EXOSC8 (exosome component 8)
- EXOSC1 (exosome component 1)
- EXOSC7 (exosome component 7)
- EXOSC10 (exosome component 10)
- C1D (C1D nuclear receptor corepressor)
